# mitotic G2/M transition checkpoint

Organism: Aspergillus nidulans FGSC A4
Source: Gene Ontology annotations
Aspect: biological process
Evidence codes: IBA biological aspect of ancestor; IEA electronic annotation

A cell cycle checkpoint that detects and negatively regulates progression from G2 to M phase as part of a mitotic cell cycle.

Genes annotated directly (2):
- ANIA_01545 (protein phosphatase 2A regulatory subunit CDC55): involved in, IEA
- ANIA_10307 (SH3 domain protein): involved in, IBA

Further genes annotated to more specific terms (10):
- ANIA_00556 (MRX complex nuclease subunit)
- ANIA_01759 (uncharacterized protein)
- ANIA_02969 (replication factor C subunit 2)
- ANIA_03372 (protein scaA)
- ANIA_03450 (serine/threonine protein kinase CDC7)
- ANIA_04571 (uncharacterized protein)
- ANIA_05494 (serine/threonine protein kinase chkA)
- ANIA_06616 (protein nuvG)
- ANIA_06896 (BRCT domain protein)
- ANIA_08876 (putative cell cycle checkpoint protein Rad17)

Identifier: GO:0044818
Parent terms: is a mitotic cell cycle checkpoint signaling; is a negative regulation of G2/M transition of mitotic cell cycle
Child terms with annotated genes: mitotic G2 DNA damage checkpoint signaling (5); mitotic DNA replication checkpoint signaling (7)
